Pax4 (paired box 4)
Mus musculus, DoRothEA, low-confidence levels D and E

Confidence scale: A (highest, curated) to E (lowest, predicted from motifs or co-expression)

Confidence E, negative mode of regulation (3):
Ins2 Gcg Ins1

Confidence E, positive mode of regulation (206):
4933402J07Rik, Abra, Adarb2, Adh1, Aimp1, Ak6, Akap9, Apc, Aptx, Art4, BC035947, Bicral, Blvrb, Btbd8, Cacnb1, Capn6, Card10, Cast, Ccdc180, Ccpg1, Cdc50b, Cdc7, Cdh18, Cdkn2c, Cfap91,
Chmp6, Chsy1, Clcn5, Clec4d, Cnot1, Cog6, Cpsf4l, Cracdl, Creb5, Crem, Crisp2, Csmd1, Csmd3, Csn1s1, Daam2, Dcbld2, Dcx, Ddit4l, Ddx11, Depdc5, Dhx57, Dld, Dlgap1, Dmtf1, Dmtf1l,
Elp1, Erc2, Erich3, Ern1, Fbxo9, Foxp2, Fyn, Galnt16, Gdf2, Glyatl3, Golga4, Golm1, Gopc, Gprc5c, Greb1, H1f5, Hapln1, Hcrt, Hipk1, Hmgcs1, Hnrnpc, Htr3a, Impg2, Insc, Iqsec1,
Isl1, Kcna3, Klhl14, Kpna2, Krt25, Lair1, Lix1, Lrig1, Luzp2, Mak, Map2k5, Map4k4, Mapk10, Mark3, Mcts1, Mepe, Mgst1, Mindy2, Mitf, Mms19, Mt4, Mtfr1, Mtmr6, Mtmr7, Myom3,
Ncbp3, Ndnf, Neurl3, Nhsl3, Npvf, Ntrk2, Nxph1, Odad2, Opa3, Or5h17, Or5h18, Or5h19, Or5h22, Or5h23, Or5h25, Or5h26, Or5m9, Or5m9b, Or8d4, Or9q2, Otx2, Ovol1, Pak1, Pcm1, Phf12,
Phf19, Phip, Phox2b, Picalm, Pin4, Pla2g2e, Ppp2r2a, Ppp6r3, Prmt6, Ptdss1, Ptpn12, Qtrt2, Rab27a, Rae1, Reck, Rexo5, Rgs22, Rims2, Riox2, Rnf111, Robo2, Rxylt1, Sall4, Scaf4, Sco1,
Sec31a, Serpinb3a, Serpinb3b, Serpinb3c, Serpinb3d, Sgsh, Sh3kbp1, Siah1a, Siah1b, Sik3, Slc12a5, Slc26a3, Slc46a3, Slc7a13, Slitrk5, Snx2, Sox6, Sp7, Spag6l, Spata6l, Spn, Sptbn4, Srsf5, Sybu, Sycp2l,
Sytl2, Taf9, Tafa1, Taok1, Tas2r130, Tfap2a, Tjp2, Tle4, Tmem217, Tmem222, Tmem40, Tmod2, Tnrc6c, Tomm40, Triqk, Ube2d3, Ubr4, Usp11, Vars2, Vrk3, Wipf2, Yme1l1, Zfhx3, Zfp428, Zfp473,
Zfp64, Zfp652, Zfp706, Zfp853, Zmpste24, Zpld1
